Gene list: MP_INCREASED_BONE_MINERAL_DENSITY_OF_PRESACRAL_VERTEBRAE
Species: Mus musculus
Database: MSigDB 2026.2.Mm, Mammalian Phenotype Ontology
Description: elevation in the quantitative measurement value of mineral content of bone in any of the bony segments of the spine located anterior to the sacrum
Exact source: MP:0021189

Members (5):
Pyy, Rab33b, Sost, Spp1, Tm4sf19
